Compound: compound 1 [PMID: 11425539]
Species: Homo sapiens
Database: Probes & Drugs

Targets (7):
- CMA1 (chymase 1): biochemical pActivity 8.4
- F2 (coagulation factor II, thrombin): biochemical pActivity 7.14
- PRSS1 (serine protease 1): biochemical pActivity 7.41
- PLG (plasminogen): biochemical pActivity 5.54
- CTRC (chymotrypsin C): biochemical pActivity 9.16
- ELANE (elastase, neutrophil expressed): biochemical pActivity 7.0
- CTSG (cathepsin G): inhibitor; biochemical pActivity 9.4
